Organism: Rattus norvegicus
Source: Rat Genome Database disease ontology annotations
Evidence codes: ISO sequence orthology

Genes annotated directly (1):
- Nphp4 (nephrocystin 4): ISO from CTD; ISO from OMIM; ISO from ClinVar PMID:12205563

Disease: Senior-Loken syndrome 4
A Senior-Loken syndrome characterized by the association of the cystic renal disorder nephronophthisis with early-onset retinitis pigmentosa and that has material basis in homozygous mutation in the NPHP4 gene on chromosome 1p36.
Identifier: DOID:0061278
Synonyms: SLSN4
Parent terms: is a Senior-Loken syndrome; is a retinitis pigmentosa
